Organism: Canis lupus familiaris
Source: Gene Ontology annotations
Aspect: biological process
Evidence codes: IEA electronic annotation

Genes annotated directly: involved in, IEA (4):
- DNAJA1 (DnaJ heat shock protein family (Hsp40) member A1)
- SCFD1 (sec1 family domain containing 1)
- GAPVD1 (GTPase activating protein and VPS9 domains 1)
- SNX12 (sorting nexin 12)

Further genes annotated to more specific terms (181):
A0A8I3MLP2 ADCY8 HDAC3 UCN3 DERL3 ZBED6 EDEM2 IFNG ICE1 BCAP31 SP100 MAVS PIK3R2 CNST GIP ATP13A2 UBAC2 STXBP4 KCNJ11 CD2AP NR1H4 ABCC8 OS9 RAB29 RHBDF1
EDEM1 DRD3 NDEL1 GHRL CAPN10 P3H1 ARHGAP44 CLOCK CD36 ALOX5 FFAR1 GCG KLF7 FRAT1 EXPH5 MLLT6 TMED10 TLR2 ECT2 IL6 GCK SRI EFCAB7 TRPM5 PPID
CAMK1 ZPR1 CHGA TGFB2 TRH SLC2A2 TMEM181 NOS2 OAZ1 FERMT1 PCNT MTNR1B ADRA2A DOC2B GAS6 KCNB1 PIM3 LEP BAG3 PLK3 LYPLAL1 SYT7 ZFAND1 GOLPH3L RAN
TGFB1 TGFB3 OAZ3 PDCD10 SH3TC2 TRIM28 STX4 XPO4 EP300 F2RL1 FAM3D POFUT4 HCLS1 RAB11FIP3 CCL5 IL1B TLR4 ANP32B SIRT4 IRS2 C1QTNF3 OR51E2 NNAT AKAP5 ADTRP
TCF7L2 SOX4 ERP29 ANKRD1 FGB PTPN23 C2CD2L GPER1 NR1D1 ADCY5 RHBDF2 FGG HNF4A B3GAT3 RAPGEF3 LRRC8A CD200 DRD2 PGRMC1 PCM1 RFX6 VAMP4 IRS1 NLGN2 TM7SF3
ANXA13 IPO5 YOD1 CEP131 SIRT6 TNF PDE1C SRRM3 MLXIPL SSTR5 PKDCC TFAP2B BLK ISL1 GRIPAP1 INS DMAP1 DNAJC1 CLN3 UHMK1 F2R PRKCD SERGEF CDH1 OPRM1
RSAD2 VPS28 PRKD1 RBM22 OAZ2 ERLEC1 DRD4 TPR PTPN1 KIF20B SLC9B2 SVIP KRT20 DPH3 PICK1 APBB3 PTPN22 CHP2 APOE CSK G6PC2 POFUT3 PTPN14 RIPOR1 DISP1
SYTL4 GSK3B NFKBIA MCU UBR5 UBE2J1

GO term: regulation of protein transport
Any process that modulates the frequency, rate or extent of the directed movement of a protein into, out of or within a cell, or between cells, by means of some agent such as a transporter or pore.
Identifier: GO:0051223
Parent terms: is a regulation of transport; is a regulation of establishment of protein localization
Regulates: regulates protein transport
Child terms with annotated genes: regulation of intracellular protein transport (58); regulation of Golgi to plasma membrane protein transport (7); regulation of protein secretion (106); positive regulation of protein transport (106); negative regulation of protein transport (43); regulation of lipoprotein transport (2); regulation of retrograde protein transport, ER to cytosol (10); regulation of ubiquitin-dependent endocytosis (1)
